# Heart Septal Defects

Organism: Homo sapiens
Source: DisGeNET, all sources
Class: Congenital Abnormality

Score 0.3 or more (3):
- NKX2-5 (NK2 homeobox 5)
- CITED2 (Cbp/p300 interacting transactivator with ED-rich tail 2)
- PCSK5 (proprotein convertase subtilisin/kexin type 5)

Score 0.1 to 0.3 (52):
- KMT2D (lysine methyltransferase 2D)
- RERE (arginine-glutamic acid dipeptide repeats)
- CDC42 (cell division cycle 42)
- COX7B (cytochrome c oxidase subunit 7B)
- ATN1 (atrophin 1)
- FLNA (filamin A)
- GABRD (gamma-aminobutyric acid type A receptor subunit delta)
- GATA4 (GATA binding protein 4)
- HCCS (holocytochrome c synthase)
- HNRNPU (heterogeneous nuclear ribonucleoprotein U)
- HOXD13 (homeobox D13)
- SMAD4 (SMAD family member 4)
- MPL (MPL proto-oncogene, thrombopoietin receptor)
- MYH7 (myosin heavy chain 7)
- NOTCH2 (notch receptor 2)
- RAP1A (RAP1A, member of RAS oncogene family)
- RAP1B (RAP1B, member of RAS oncogene family)
- DPF2 (double PHD fingers 2)
- RMRP (RNA component of mitochondrial RNA processing endoribonuclease)
- SKI (SKI proto-oncogene)
- SOS2 (SOS Ras/Rho guanine nucleotide exchange factor 2)
- KDM6A (lysine demethylase 6A)
- LZTR1 (leucine zipper like post translational regulator 1)
- KCNAB2 (potassium voltage-gated channel subfamily A regulatory beta subunit 2)
- RECQL4 (RecQ like helicase 4)
- SEMA3E (semaphorin 3E)
- RBM8A (RNA binding motif protein 8A)
- APC2 (APC regulator of Wnt signaling pathway 2)
- TXNL4A (thioredoxin like 4A)
- PUF60 (poly(U) binding splicing factor 60)
- EXOC6B (exocyst complex component 6B)
- PIGN (phosphatidylinositol glycan anchor biosynthesis class N)
- POLR1A (RNA polymerase I subunit A)
- AFF4 (ALF transcription elongation factor 4)
- SETD2 (SET domain containing 2, histone lysine methyltransferase)
- NSDHL (NAD(P) dependent 3-beta-hydroxysteroid dehydrogenase NSDHL)
- NDUFB11 (NADH:ubiquinone oxidoreductase subunit B11)
- BCOR (BCL6 corepressor)
- MKS1 (MKS transition zone complex subunit 1)
- CHD7 (chromodomain helicase DNA binding protein 7)
- MCTP2 (multiple C2 and transmembrane domain containing 2)
- PRDM16 (PR/SET domain 16)
- NSD1 (nuclear receptor binding SET domain protein 1)
- ALG8 (ALG8 alpha-1,3-glucosyltransferase)
- ALG9 (ALG9 alpha-1,2-mannosyltransferase)
- EHMT1 (euchromatic histone lysine methyltransferase 1)
- CCNQ (cyclin Q)
- B3GALT6 (beta-1,3-galactosyltransferase 6)
- B3GLCT (beta 3-glucosyltransferase)
- UBR1 (ubiquitin protein ligase E3 component n-recognin 1)
- KIF7 (kinesin family member 7)
- MYMK (myomaker, myoblast fusion factor)

Score below 0.1, mostly text-mined (22):
TBX5, HAND1, MEIS2, ABCB1, CRELD1, ACTA2, ACTC1, BMPR2, FOXO1, GATA6, MYBPC3, SMN2, TYMS, NREP, ABCG2, ROCK2, POPDC1, HEY2, ANKRD1, QRSL1, SYT9, MIRLET7B

UMLS: C0018816
